Organism: Homo sapiens
Source: Probes & Drugs

Targets (4):
- KDM4E (lysine demethylase 4E): biochemical pActivity 4.6
- ALOX15 (arachidonate 15-lipoxygenase): biochemical pActivity 4.5
- RORC (RAR related orphan receptor C): biochemical pActivity 4.95
- TDP1 (tyrosyl-DNA phosphodiesterase 1): biochemical pActivity 4.5

Compound: Lycorine chloride
